Organism: Homo sapiens
Source: Harmonizome dataset GO Cellular Component Annotations 2015
Set type: cellular component

Genes (20):
CA9, EZR, MSN, PROM2, ITGAV, S100P, NHERF1, PDPN, DPEP1, PDZK1, PODXL, ITGB3, USH2A, SLC34A2, MYO1C, RIPOR2, CTNNB1, PROM1, MUC20, SCARB1

Gene set: microvillus membrane
The portion of the plasma membrane surrounding a microvillus. (Gene Ontology, GO_0031528)
Link: http://amigo.geneontology.org/amigo/term/GO:0031528
